Organism: Mus musculus
Source: miEAA, GO Annotations indirect mature

microRNAs (31):
- mmu-miR-1195
- mmu-miR-122-5p
- mmu-miR-149-5p
- mmu-miR-24-3p
- mmu-miR-26a-5p
- mmu-miR-297b-3p
- mmu-miR-3089-5p
- mmu-miR-329-3p
- mmu-miR-340-3p
- mmu-miR-340-5p
- mmu-miR-34b-5p
- mmu-miR-362-3p
- mmu-miR-466a-3p
- mmu-miR-466d-3p
- mmu-miR-466d-5p
- mmu-miR-466e-3p
- mmu-miR-466f-3p
- mmu-miR-466i-3p
- mmu-miR-466i-5p
- mmu-miR-466k
- mmu-miR-466l-5p
- mmu-miR-466n-3p
- mmu-miR-467f
- mmu-miR-467g
- mmu-miR-665-3p
- mmu-miR-669f-3p
- mmu-miR-669m-3p
- mmu-miR-706
- mmu-miR-7b-5p
- mmu-miR-804
- mmu-miR-9-5p

microRNA set: very-low-density lipoprotein particle assembly (GO:0034379)
